Gene list: regulation of translation (GO:0006417)
Species: Caenorhabditis elegans
Database: WormEnrichr library GO Biological Process 2018
Set type: genes annotated to a Gene Ontology biological process

Genes (42):
abcf-3, C17G10.1, ccf-1, cgh-1, cpb-1, eif-3.B, F44A2.5, fbf-1, fbf-2, fib-1, fog-1, fog-2, gcn-1, gex-2, gld-1, ife-2, ifet-1, let-363, let-711, lin-41, mals-1, mex-3, mrpl-13, ntl-2.1, ntl-2.2,
ntl-3, ntl-9, oma-1, oma-2, pha-4, puf-12, puf-6, puf-8, puf-9, rack-1, rpl-13A, ruvb-1, smg-4, sup-26, unc-62, Y54E10A.11, ZC190.4
